Organism: Homo sapiens
Source: HGNC gene groups

Members (7):
- ZC3H11A (zinc finger CCCH-type containing 11A)
- FYTTD1 (forty-two-three domain containing 1)
- CHTOP (chromatin target of PRMT1)
- DDX39B (DExD-box helicase 39B)
- SARNP (SAP domain containing ribonucleoprotein)
- LUZP4 (leucine zipper protein 4)
- DDX39A (DExD-box helicase 39A)

Further genes annotated to more specific terms (7):
ALYREF, THOC1, THOC2, THOC3, THOC5, THOC6, THOC7

Gene group: Transcription and export complex 1 subunits
The TREX complex couples transcription elongation by RNA polymerase II to mRNA export, moving along the gene with the elongating polymerase during transcription. It acts as a binding platform for the protein product of NXF1 (nuclear RNA export factor 1). TREX subunits are also involved in piRNA transcription and biogenesis. The TREX complex also helps prevent R-loop formation during transcription.    References: PMID:27679854, PMID:27312604, PMID:21701562, PMID:27189710.
Identifier: HGNC group 1348
Child terms with annotated genes: THO complex (THOC) (7)
